# hsa-miR-1913

Organism: Homo sapiens
Source: Harmonizome dataset MiRTarBase microRNA Targets
Set type: microRNA
Association: target gene-microRNA associations from low-throughput or high-throughput microRNA targeting studies
Measurement: association by data aggregation

microRNA 1913. microRNAs (miRNAs) are short (20-24 nt) non-coding RNAs that are involved in post-transcriptional regulation of gene expression in multicellular organisms by affecting both the stability and translation of mRNAs. miRNAs are transcribed by RNA polymerase II as part of capped and polyadenylated primary transcripts (pri-miRNAs) that can be either protein-coding or non-coding. The primary transcript is cleaved by the Drosha ribonuclease III enzyme to produce an approximately 70-nt stem-loop precursor miRNA (pre-miRNA), which is further cleaved by the cytoplasmic Dicer ribonuclease to generate the mature miRNA and antisense miRNA star (miRNA*) products. The mature miRNA is incorporated into a RNA-induced silencing complex (RISC), which recognizes target mRNAs through imperfect base pairing with the miRNA and most commonly results in translational inhibition or destabilization of the target mRNA. The RefSeq represents the predicted microRNA stem-loop. [provided by RefSeq, Sep 2009] (NCBI Entrez Gene Database, 100302141)

Genes (1):
SRSF4

Link: http://mirtarbase.mbc.nctu.edu.tw/php/detail.php?mirtid=MIRT035798
